# very-low-density lipoprotein particle clearance

Organism: Gallus gallus
Source: Gene Ontology annotations
Aspect: biological process
Evidence codes: IEA electronic annotation

The process in which a very-low-density lipoprotein particle is removed from the blood via receptor-mediated endocytosis and its constituent parts degraded.

Genes annotated directly (1):
- APOA5 (apolipoprotein A5): involved in, IEA

Identifier: GO:0034447
Synonyms: VLDL clearance
Parent terms: is a plasma lipoprotein particle clearance
